abnormal keratinocyte physiology
Mus musculus (genes given as human orthologs), Harmonizome dataset MPO Gene-Phenotype Associations

abnormal function of the cells of the epidermis that produce keratin in the process of differentiating into the dead and fully keratinized cells of the stratum corneum (Mammalian Phenotype Ontology, MP_0003453)

Link: http://www.informatics.jax.org/searches/Phat.cgi?id=MP:0003453
Set type: phenotype
Association: gene-phenotype associations from phenotyping studies of knockout mice
Measurement: association by various assays depending on phenotype

Genes (56):
IRF6, LGR4, TP63, SGPP1, CYLD, ESR2, CASP3, GAB1, DACT2, MC1R, RELB, RASSF9, CTSV, PPARD, SHARPIN, CDKN1A, ILK, CDKN2A, PPP1R13L, KDF1, ITGB4, CHUK, KRT14, LRIG1, SLC27A4,
MAP3K6, CEBPB, IL1RN, CST6, SHH, GRHL3, IL17C, PAQR3, AHR, ITGB1, TYR, FERMT1, TNF, SMAD3, EPPK1, ARL6IP5, TRPV3, KRT9, PKP3, IKBKG, KLF10, TRPV4, IL17RE, CERS3, PLEC,
CLIC4, CDKN1B, ITGB3, PPM1A, TREX2, CD151
